# Thanatophoric Dysplasia, Type II

Organism: Homo sapiens
Source: Rat Genome Database disease ontology annotations
Evidence codes: EXP inferred from experiment; IAGP association of genotype and phenotype

Genes annotated directly (1):
- FGFR3 (fibroblast growth factor receptor 3): EXP from CTD; IAGP from OMIM; IAGP from ClinVar PMID:10; 7 more

Identifier: DOID:9004806
Synonyms: cloverleaf skull with thanatophoric dwarfism; TD2; Thanatophoric Dysplasia, Type 2; Thanatophoric dysplasia with Kleeblattschaedel; thanatophoric dysplasia with straight femurs and cloverleaf skull
Parent terms: is a thanatophoric dysplasia
